Organism: Homo sapiens
Source: DSigDB
Evidence: ChEMBL activity

Targets (4):
- CYP1A2 (cytochrome P450 family 1 subfamily A member 2): AC50 630.96 nM
- CYP2C19 (cytochrome P450 family 2 subfamily C member 19): AC50 794.33 nM; Potency 794.3 nM
- CYP2C9 (cytochrome P450 family 2 subfamily C member 9): AC50 6309.57 nM; Potency 6309.6 nM
- THPO (thrombopoietin): Potency 1584.9 nM

Compound: GW9662
